GO term: interleukin-33 receptor activity
Species: Homo sapiens
Database: Gene Ontology annotations
Description: Combining with interleukin-33 and transmitting the signal from one side of the membrane to the other to initiate a change in cell activity.
Identifier: GO:0002114
Synonyms: IL-33 receptor activity; IL-33R
Parent terms: is a cytokine receptor activity
Aspect: molecular function
Evidence codes: IDA direct assay; IEA electronic annotation; NAS non-traceable author statement

Genes annotated directly (2):
- IL1RAP (interleukin 1 receptor accessory protein): enables, IEA
- IL33R (interleukin 33 receptor): enables, IDA (part of interleukin-33-mediated signaling pathway; occurs in plasma membrane) PMID:16286016

Complexes and other annotated entities (1):
- IL33 receptor-ligand complex: enables, NAS PMID:23980170
